HIVEP3
Homo sapiens, miEAA, miRTarBase mature

microRNAs (65):
- hsa-miR-100-3p
- hsa-miR-10a-5p
- hsa-miR-1207-5p
- hsa-miR-122b-3p
- hsa-miR-1237-3p
- hsa-miR-1248
- hsa-miR-130b-5p
- hsa-miR-134-5p
- hsa-miR-145-3p
- hsa-miR-149-3p
- hsa-miR-21-3p
- hsa-miR-211-3p
- hsa-miR-218-5p
- hsa-miR-2355-5p
- hsa-miR-26b-5p
- hsa-miR-3118
- hsa-miR-3183
- hsa-miR-3192-5p
- hsa-miR-3194-5p
- hsa-miR-4290
- hsa-miR-4300
- hsa-miR-4453
- hsa-miR-4494
- hsa-miR-4524a-3p
- hsa-miR-4524b-3p
- hsa-miR-4538
- hsa-miR-4667-3p
- hsa-miR-4687-5p
- hsa-miR-4688
- hsa-miR-4723-3p
- hsa-miR-4753-3p
- hsa-miR-4763-3p
- hsa-miR-4794
- hsa-miR-486-3p
- hsa-miR-499b-5p
- hsa-miR-505-5p
- hsa-miR-5193
- hsa-miR-5196-3p
- hsa-miR-5580-5p
- hsa-miR-5586-5p
- hsa-miR-5591-5p
- hsa-miR-6079
- hsa-miR-6081
- hsa-miR-6090
- hsa-miR-625-5p
- hsa-miR-652-5p
- hsa-miR-660-3p
- hsa-miR-664a-5p
- hsa-miR-665
- hsa-miR-6721-5p
- hsa-miR-6726-5p
- hsa-miR-6732-3p
- hsa-miR-6743-5p
- hsa-miR-6769b-3p
- hsa-miR-6795-5p
- hsa-miR-6817-3p
- hsa-miR-6827-5p
- hsa-miR-6858-3p
- hsa-miR-6868-3p
- hsa-miR-6873-3p
- hsa-miR-6887-5p
- hsa-miR-7110-3p
- hsa-miR-7111-3p
- hsa-miR-920
- hsa-miR-92b-5p
